Micronycteris homezi: curated Gene Ontology annotations
Source: UniProt-GOA
Evidence codes: ISS sequence or structural similarity

mitochondrial inner membrane (cellular component, GO:0005743)
- MT-CYB (Cytochrome b): located in, ISS
